Organism: Mus musculus
Source: miEAA, miRTarBase mature

microRNAs (3):
- mmu-miR-3102-3p
- mmu-miR-141-3p
- mmu-miR-297a-5p

microRNA set: Cdh11
